Organism: Bos taurus
Source: Gene Ontology annotations
Aspect: cellular component
Evidence codes: IBA biological aspect of ancestor; IEA electronic annotation

Genes annotated directly (1):
- AP1G2: part of, IEA; IBA

Genes annotated directly: part of, IBA (5):
AP1M1, AP2B1, CLBA1, AP1M2, SLC18A3

Genes annotated directly: part of, IEA (4):
- AP1S3
- AP1S2
- AP1S1
- AP1G1

GO term: AP-1 adaptor complex
A heterotetrameric AP-type membrane coat adaptor complex that consists of beta1, gamma, mu1 and sigma1 subunits and links clathrin to the membrane surface of a vesicle; vesicles with AP-1-containing coats are normally found primarily in the trans-Golgi network. In at least humans, the AP-1 complex can be heterogeneric due to the existence of multiple subunit isoforms encoded by different genes (gamma1 and gamma2, mu1A and mu1B, and sigma1A, sigma1B and sigma1C).
Identifier: GO:0030121
Synonyms: HA1; HA1 clathrin adaptor
Parent terms: is a clathrin adaptor complex; part of clathrin coat of trans-Golgi network vesicle
